Organism: Mus musculus
Source: Mouse Genome Informatics, Mammalian Phenotype annotations of single-gene genotypes
Further genes annotated only to more specific terms: 522

Genes whose perturbation gives this phenotype (84):
- Dlx5 (distal-less homeobox 5): Dlx5/Dlx6<tm1Levi>/Dlx5/Dlx6<tm1Levi> PMID:12112878
- cl: cl/cl
- Ripk4 (receptor-interacting serine-threonine kinase 4): Ripk4<tm1Pmh>/Ripk4<tm1Pmh> PMID:12194825
- Fras1 (Fraser extracellular matrix complex subunit 1): Fras1<rdf>/Fras1<rdf> PMID:26813283
- Hoxd12 (homeobox D12): Hoxd12<m1Hsj>/Hoxd12<m1Hsj> PMID:19108020
- Zbtb16 (zinc finger and BTB domain containing 16): Zbtb16<tm1Ppp>/Zbtb16<tm1Ppp> PMID:10835630; Zbtb16<pnky>/Zbtb16<pnky>; Zbtb16<em1(IMPC)Mbp>/Zbtb16<em1(IMPC)Mbp>
- Adgrg6 (adhesion G protein-coupled receptor G6): Adgrg6<em1Jlp>/Adgrg6<em1Jlp> PMID:34767447
- Tpo (thyroid peroxidase): Tpo<em1(IMPC)H>/Tpo<em1(IMPC)H>
- Gdf11 (growth differentiation factor 11): Gdf11<tm1Sjl>/Gdf11<tm1Sjl> PMID:10391213
- Hic1 (hypermethylated in cancer 1): Hic1<tm1Sbb>/Hic1<tm1Sbb> PMID:10655551
- Fmn1 (formin 1): Fmn1<ld-TgHD>/Fmn1<ld-TgHD> PMID:2997621
- Col2a1 (collagen, type II, alpha 1): Col2a1<Rgsc856>/Col2a1<+>
- Secisbp2l (SECIS binding protein 2-like): Secisbp2l<em1(IMPC)J>/Secisbp2l<em1(IMPC)J>
- Col11a1 (collagen, type XI, alpha 1): Col11a1<cho>/Col11a1<cho> PMID:4100752
- Sp8 (trans-acting transcription factor 8): Sp8<tm1Smb>/Sp8<tm1Smb> PMID:14526104; Sp8<tm1Aman>/Sp8<tm1Aman> PMID:14597661
- Shh (sonic hedgehog signaling molecule): Shh<Dsh>/Shh<+> PMID:8270769
- Pax3 (paired box 3): Pax3<tm1(cre)Joe>/Pax3<tm1(cre)Joe> PMID:18483623
- Fzd3 (frizzled class receptor 3): Fzd3<tm1Nat>/Fzd3<tm1Nat> PMID:12351730
- Lbx1 (ladybird homeobox 1): Lbx1<tm1Gld>/Lbx1<tm1Gld> PMID:10603357; Lbx1<tm1Thbr>/Lbx1<tm1Thbr> PMID:10508520
- Cyp26a1 (cytochrome P450, family 26, subfamily a, polypeptide 1): Cyp26a1<tm1.1Hmd>/Cyp26a1<tm1.1Hmd> PMID:11157777; Cyp26a1<tm1.1Ptk>/Cyp26a1<tm1.1Ptk> PMID:11157778
- Lgi4 (leucine-rich repeat LGI family, member 4): Lgi4<clp>/Lgi4<clp> PMID:1652607
- Frmpd1 (FERM and PDZ domain containing 1): Frmpd1<em1(IMPC)J>/Frmpd1<em1(IMPC)J>
- Dkk1 (dickkopf WNT signaling pathway inhibitor 1): Dkk1<tm1Lmgd>/Dkk1<tm1Lmgd> PMID:11702953
- Hotair (HOX transcript antisense RNA (non-protein coding)): Hotair<tm1Vlcg>/Hotair<tm1Vlcg> PMID:25909911
- Map3k20 (mitogen-activated protein kinase kinase kinase 20): Map3k20<em2Smun>/Map3k20<em2Smun> PMID:26755636
- Thbs1 (thrombospondin 1): Thbs1<tm1Hyn>/Thbs1<tm1Hyn> PMID:17293482
- Atp7a (ATPase, copper transporting, alpha polypeptide): Atp7a<Mo-blo>/Y; Atp7a<Mo-blo>/Atp7a<+>; Atp7a<Mo-blo>/Atp7a<Mo-blo>
- Dlx6 (distal-less homeobox 6): Dlx5/Dlx6<tm1Levi>/Dlx5/Dlx6<tm1Levi> PMID:12112878
- Cd47 (CD47 antigen (Rh-related antigen, integrin-associated signal transducer)): Cd47<tm1Fpl>/Cd47<tm1Fpl> PMID:17293482
- Fgf20 (fibroblast growth factor 20): Fgf20<em1(IMPC)Ccpcz>/Fgf20<em1(IMPC)Ccpcz>
- Klhl41 (kelch-like 41): Klhl41<tm1a(KOMP)Wtsi>/Klhl41<tm1a(KOMP)Wtsi> PMID:28826497
- lgl (legless): lgl/lgl PMID:3406741
- Kdf1 (keratinocyte differentiation factor 1): Kdf1<shd>/Kdf1<shd> PMID:24075906
- Fam91a1 (family with sequence similarity 91, member A1): Fam91a1<em1(IMPC)Bay>/Fam91a1<+>
- Xtol: Xtol/Xtol<+>
- Ctsa (cathepsin A): Ctsa<tm2b(EUCOMM)Hmgu>/Ctsa<tm2b(EUCOMM)Hmgu>
- Gdf5 (growth differentiation factor 5): Gdf5<em1(IMPC)H>/Gdf5<em1(IMPC)H>
- Pcsk5 (proprotein convertase subtilisin/kexin type 5): Pcsk5<tm2.1Prat>/Pcsk5<vcc> PMID:18519639
- Tmlhe (trimethyllysine hydroxylase, epsilon): Tmlhe<em1(IMPC)Bay>/Y
- Rnf13 (ring finger protein 13): Rnf13<tm1.1(KOMP)Vlcg>/Rnf13<tm1.1(KOMP)Vlcg>
- Lx (luxate): Lx/Lx PMID:24539709
- Pitx1 (paired-like homeodomain transcription factor 1): Pitx1<tm1Jdr>/Pitx1<tm1Jdr> PMID:10101115; Pitx1<tm1Jdr>/Pitx1<tm1Jdr> PMID:12441290; Pitx1<tm1Rsd>/Pitx1<tm1Rsd> PMID:10049363
- Timp2 (tissue inhibitor of metalloproteinase 2): Timp2<em1(IMPC)Hmgu>/Timp2<em1(IMPC)Hmgu>
- Zeb1 (zinc finger E-box binding homeobox 1): Zeb1<tm1.2Mpst>/Zeb1<tm1.2Mpst> PMID:28176446
- Lrp6 (low density lipoprotein receptor-related protein 6): Lrp6<tm1.2Cjz>/Lrp6<tm1.2Cjz> PMID:19653321
- Pkdcc (protein kinase domain containing, cytoplasmic): Pkdcc<tm1Belo>/Pkdcc<tm1Belo> PMID:21553379
- Tbx3 (T-box 3): Tbx3<tm1Pa>/Tbx3<tm1Pa> PMID:12668638
- Uchl1 (ubiquitin carboxy-terminal hydrolase L1): Uchl1<gad>/Uchl1<gad> PMID:3340629
- Gli3 (GLI-Kruppel family member GLI3): Gli3<Xt>/Gli3<Xt> PMID:6049666
- Psen1 (presenilin 1): Psen1<tm1Shn>/Psen1<tm1Shn> PMID:9160754
- Cilk1 (ciliogenesis associated kinase 1): Cilk1<tm1.1Zfu>/Cilk1<tm1.1Zfu> PMID:29098359
- Chuk (conserved helix-loop-helix ubiquitous kinase): Chuk<tm1Ver>/Chuk<tm1Ver> PMID:10346820
- Dh (dominant hemimelia): Dh/Dh PMID:14444358; Dh/Dh<+>
- b2b2187Clo: b2b2187Clo/b2b2187Clo
- Axin1 (axin 1): Axin1<Fu>/Axin1<+> PMID:17246824; Axin1<Fu>/Axin1<Fu> PMID:17246824
- Lrp4 (low density lipoprotein receptor-related protein 4): Lrp4<tm1Her>/Lrp4<tm1Her> PMID:16207730
- Npr2 (natriuretic peptide receptor 2): Npr2<em1(IMPC)H>/Npr2<em1(IMPC)H>
- Ofcc1 (orofacial cleft 1 candidate 1): Ofcc1<em1(IMPC)J>/Ofcc1<em1(IMPC)J>
- Wnt7a (WNT family member 7A): Wnt7a<px>/Wnt7a<px>
- Asap1 (ArfGAP with SH3 domain, ankyrin repeat and PH domain1): Asap1<Gt(RRS873)Byg>/Asap1<Gt(RRS873)Byg> PMID:31246957
- Irf6 (interferon regulatory factor 6): Irf6<clft1>/Irf6<clft1> PMID:20196077
- Nabp2 (nucleic acid binding protein 2): Nabp2<tm1.2Kkha>/Nabp2<tm1.2Kkha> PMID:23408915; Nabp2<tm1.1Schg>/Nabp2<tm1.1Schg> PMID:23459151
- Agrn (agrin): Agrn<nmf380>/Agrn<nmf380> PMID:21890498
- Grem1 (gremlin 1, DAN family BMP antagonist): Grem1<tm1Rmh>/Grem1<tm1Rmh> PMID:12808456
- Pbx4 (pre B cell leukemia homeobox 4): Pbx4<em2Hncs>/Pbx4<em2Hncs> PMID:38230761
- Tsed: Tsed/Tsed; Tsed/Tsed<+>
- Ssq (sasquatch): Ssq/0 PMID:10021368
- Ryk (receptor-like tyrosine kinase): Ryk<tm1Stac>/Ryk<tm1Stac> PMID:10932185
- Phex (phosphate regulating endopeptidase homolog, X-linked): Phex<Ska1>/Y PMID:12414538
- Cyp26b1 (cytochrome P450, family 26, subfamily b, polypeptide 1): Cyp26b1<tm1Hmd>/Cyp26b1<tm1Hmd> PMID:15030763
- Map1b (microtubule-associated protein 1B): Map1b<tm1Rak>/Map1b<+> PMID:8577753
- Hspg2 (perlecan (heparan sulfate proteoglycan 2)): Hspg2<tm1Nid>/Hspg2<tm1Nid> PMID:10545953
- inad: inad/inad PMID:15859351
- pf (pupoid fetus): pf/pf
- Bolt: Bolt/Bolt<+>
- Mysm1 (myb-like, SWIRM and MPN domains 1): Mysm1<tm1a(KOMP)Wtsi>/Mysm1<tm1a(KOMP)Wtsi>; Mysm1<tm1a(KOMP)Wtsi>/Mysm1<tm1a(KOMP)Wtsi> PMID:25340873
- Adamts6 (ADAM metallopeptidase with thrombospondin type 1 motif 6): Adamts6<b2b1879.1Clo>/Adamts6<b2b1879.1Clo>; Adamts6<b2b2029Clo>/Adamts6<b2b2029Clo>; Adamts6<b2b2228Clo>/Adamts6<b2b2228Clo>; 6 more
- Dbf (doublefoot): Dbf/Dbf<+> PMID:9062079
- Eif2ak3 (eukaryotic translation initiation factor 2 alpha kinase 3): Eif2ak3<tm1Drc>/Eif2ak3<tm1Drc> PMID:11997520
- Rspo2 (R-spondin 2): Rspo2<ftls>/Rspo2<ftls> PMID:12782276; Rspo2<tm1Hoka>/Rspo2<tm1Hoka> PMID:18067586; Rspo2<ftls>/Rspo2<ftls> PMID:22610508
- Chd7 (chromodomain helicase DNA binding protein 7): Chd7<Gt(S20-7E1)Sor>/Chd7<Gt(S20-7E1)Sor> PMID:17334657
- Smoc1 (SPARC related modular calcium binding 1): Smoc1<Tn(sb-lacZ,GFP)IR3.PV384Jtak>/Smoc1<Tn(sb-lacZ,GFP)IR3.PV384Jtak> PMID:21194678
- Foxc1 (forkhead box C1): Foxc1<ch>/Foxc1<ch>
- Klhl17 (kelch-like 17): Klhl17<em1(IMPC)Bay>/Klhl17<em1(IMPC)Bay>

Phenotype: abnormal hindlimb morphology
any structural anomaly of the projecting caudal-most paired appendages of an animal trunk, used in particular for movement and grasping; usually denotes the legs or back limbs in mammalian species
Identifier: MP:0000556
Synonyms: abnormal hind limb morphology
Parent terms: is a abnormal limb morphology
Child terms with annotated genes: absent hindlimb (6); increased hindlimb autopod size (1); long toenails (10); sirenomelia (6); abnormal hindlimb stylopod morphology (221); abnormal hindlimb zeugopod morphology (391); abnormal extensor digitorum longus morphology (12); abnormal quadriceps morphology (26); short hindlimb (15); abnormal hindlimb joint morphology (21); abnormal knee morphology (26); pes valgus (1)
